GO term: low-density lipoprotein particle receptor activity
Species: Rattus norvegicus
Database: Gene Ontology annotations
Description: Combining with a low-density lipoprotein particle and delivering the low-density lipoprotein particle into the cell via endocytosis.
Identifier: GO:0005041
Synonyms: LDL receptor; LDLR activity
Parent terms: is a lipoprotein particle receptor activity
Aspect: molecular function
Evidence codes: IBA biological aspect of ancestor; IDA direct assay; IEA electronic annotation; ISO sequence orthology; TAS traceable author statement

Genes annotated directly (12):
- Cd36 (CD36 molecule): enables, IBA; ISO
- Cd36l1 (CD36 molecule like 1): enables, IBA; ISO
- Cxcl16 (C-X-C motif chemokine ligand 16): enables, IEA; IBA; ISO
- Ldlr (low density lipoprotein receptor): enables, TAS PMID:12095612; IDA PMID:3559401; IBA; IEA; 1 more
- LOC134486712 (platelet glycoprotein 4-like): enables, IBA; ISO
- Lrp10 (LDL receptor related protein 10): enables, IBA; IEA; ISO
- Lrp1b (LDL receptor related protein 1B): enables, ISO
- Lrp6 (LDL receptor related protein 6): enables, IEA; ISO
- Lrp8 (LDL receptor related protein 8): enables, IEA
- Olr1 (oxidized low density lipoprotein receptor 1): enables, TAS PMID:12384456; IBA; ISO
- Stab1 (stabilin 1): enables, IEA; ISO
- Stab2 (stabilin 2): enables, ISO
